protein prenyltransferase activity
Gallus gallus, Gene Ontology annotations

Catalysis of the covalent addition of an isoprenoid group such as a farnesyl or geranylgeranyl group via thioether linkages to a cysteine residue in a protein.

Identifier: GO:0008318
Parent terms: is a prenyltransferase activity; is a catalytic activity, acting on a protein
Child terms with annotated genes: protein farnesyltransferase activity (2); protein geranylgeranyltransferase activity (3)
Aspect: molecular function
Evidence codes: IEA electronic annotation

Genes annotated directly: enables, IEA (5):
- FNTA (farnesyltransferase, CAAX box, alpha)
- FNTB (farnesyltransferase, CAAX box, beta)
- PGGT1B (protein geranylgeranyltransferase type I subunit beta)
- PTAR1 (protein prenyltransferase alpha subunit repeat containing 1)
- RABGGTB (Rab geranylgeranyltransferase beta subunit)
